Gene set: regulation of filopodium assembly (GO:0051489)
Species: Drosophila melanogaster
Database: FlyEnrichr library GO Biological Process 2018
Set type: genes annotated to a Gene Ontology biological process

Genes (32):
Abi, aPKC, Arp2, Arp3, Arpc1, baz, C1GalTA, CaMKII, Cdc42, CG15456, chic, cpa, cpb, Cyfip, DAAM, dia, ena, Galphaf, hep, HSPC300, kon, kra, kug, Lar, Mipp1,
N, par-6, Rac1, Rho1, SCAR, shot, sif
